Gene list: Nucleus x
Species: Mus musculus
Database: Enrichr library Allen Brain Atlas
Set type: genes expressed above or below the brain average in a brain structure
Resource: http://www.brain-map.org/

Up-regulated or higher (301):
Abcc10, Acoxl, Acrbp, Adam32, Adam7, Adamts3, Adamts5, Alg14, Alms1, Ankrd9, Ano10, Arfgef2, Arhgap10, Armcx5, Asb17, Atf1, Atp6v1g3, Batf, Bcas1, Bcl2, Bpifc, Brs3, C10ORF88, C11ORF73, C1ORF116,
C1ORF158, C1ORF194, C3ORF20, C3ORF62, C5ar1, C5ORF47, C7ORF55, C8ORF82, C9ORF173, C9ORF50, Calhm4, Caprin1, Capza3, Cc2d1b, Ccdc126, Ccdc68, Ccl4, Ccna2, Ccr3, Ccr5, Ccr7, Cd109, Cdx2, Cdx4, Cenpl,
Cep290, Chrnb3, Chst3, Cidec, Ckap2, Clcn7, Cldn14, Cldn2, Cmc1, Ccr4, Col4a6, Cpvl, Crygn, CST9L, Cxxc4, Ddx19b, Dis3, Dmrt3, Dok3, Dusp22, Eaf1, Eci2, Eef1akmt2, Elmod2, Epas1,
Epc1, Epc2, Erbb3, Esrp2, Exoc3l, Eya4, Fam171a2, Fanci, Fancm, Fbln7, Fbn1, Fbxo24, Fbxo40, Fbxo5, Fbxw10, Fchsd2, Fdxr, Fermt3, Fez2, Fgd1, Fgl1, Foxa2, Foxi3, Fscn2, Fyb2,
Ganc, Gart, Glis2, Gmpr, Gne, Golga4, Gpr157, Gpr183, Gsc, Hat1, Hccs, Helq, Hepacam2, Herc6, Hibch, Hmcn1, Hmgxb4, Hnf1a, Hoxc10, Hoxd10, Igsf10, Ikbkg, Il12rb1, Il7, Ing3,
Ino80d, Iqcb1, Itga2, Itga9, Itgax, Itgb1bp2, Itpr2, Kcnd1, Kcnmb1, Kcnrg, Kctd10, Khk, KIAA0430, KIAA0586, KIAA1919, Krt13, Krt73, Lcorl, Lefty2, Lgals3bp, Lipa, Lipt2, LOC101928761, LOC390937, LOC81691,
Lpcat2, Lrr1, Lrrc26, Lrrc43, Lsg1, Lsm3, Lyz1, MAGEA11, Mat1a, Mbnl1, Med4, Mep1b, Mgmt, Minpp1, Mmp2, Mogs, Morn2, Mphosph9, Mrm1, Mrpl54, Mrps11, Mrps2, Mutyh, Myo6, N4bp2,
Naalad2, Naf1, Ncr1, Ndufs6, Neurog3, Nipbl, Nol9, Npb, Nr1h2, Nup42, Ocel1, Ooep, Or10w1, OR11A1, Or13g1, Or51e1, Orc1, Orc3, Osm, Otx2, P2ry2, Parp2, Pax8, Pemt, Per3,
Pex14, Pfn3, Phox2b, Pigo, Pkn3, Plcd4, Pld1, Pmel, Polg2, Polm, Ppig, Ppl, Prrx1, Prss58, Pstpip2, Ptger1, Pttg1ip, Pus7l, Qtrt2, Rad1, Rarres1, Rasip1, Rbak, Recql, Rgp1,
Rhof, Rpgrip1l, Rpp14, Rxfp2, S100a13, Saxo6, Scaper, Scrn2, Sdf2, Sec31a, Sem1, Sftpc, Shisal2b, Six6, Slc25a30, Slc25a41, Slc28a1, Slc2a9, Rft1, Slc6a16, Slc6a4, Smc6, Smyd4, Xdh, Sowahd,
Spata9, Spr, Sspo, Sstr5, Star, Steap1, Tal2, TAS2R1, Tbc1d2, Tbc1d2b, Tbx15, Tekt5, Tent5d, Tgm5, Thnsl1, Tigd3, Tmem126b, Tmem169, Tmem207, Tmem232, Tmem238, Tmem245, Tmem86b, Tnni1, Tnxb,
Top1mt, Traf3ip3, Trex2, Trpv4, Tsen15, Tsks, Tspan32, Ttk, Ttc29, Tti2, Uaca, Ube2v2, Unc5cl, Vsx1, Wdr59, Wdr81, Wtap, Zc3h8, Zcchc4, Zdhhc1, Zfp128, Zfp511, Zfp629, Zmat1, Zmym1,
ZNF449

Down-regulated or lower (300):
Aarsd1, Acer1, Acot8, Adam17, Adsl, Ahsg, Aknad1, Akr1b10, Alg3, Alg9, Alox12, Amacr, Ankrd6, Anxa13, Ap3b1, Ap4m1, Apol6, Arid1b, Armc5, Arr3, Astn1, Asxl3, Atp11b, Awat1, Bcdin3d,
Bcl3, Bcl9, Bex4, Bnip2, C11ORF91, C12ORF65, C1qtnf2, C20ORF141, C5ORF30, Casp2, Casp7, Catsperg2, Cav3, Ccdc27, Ccdc28a, Ccn4, Ccnb2, Cd5l, Cd86, Cdc42ep2, Cdc42ep4, Cdk20, Cdk5rap3, Cenpm, Chodl,
Ciao3, Cilk1, Cimip2b, Cldn6, Cldn8, Cmklr2, Cnot6l, Cntnap3, Col25a1, COMMD3-BMI1, Cpne5, Cpne7, Crip1, Cryl1, Cul4b, Cxcl13, CXORF56, CXORF66, Cyb5r4, Cybb, Cyc1, Cyp17a1, Cytip, Dab1, Dcdc5,
Dctn4, Depdc7, Dgkg, Dhfr, Dnmt3l, Dpagt1, Dpm3, Dppa4, Dsg4, Ebi3, Eddm3b, Eef1b2, Ehd2, Eif2b2, Eif4enif1, Enc1, Enox1, Enpp3, Epha2, Etaa1, Exoc6, Fancb, Fancl, Farp2, Fblim1,
Fbxl19, Fbxw4, Fcsk, Fer1l5, Fermt1, Fgd6, Flrt3, Fmo2, Fosl1, Foxf2, Foxg1, Gch1, Gdf2, Gemin4, Gfpt2, Gk, Gnat2, Gnpnat1, Gpr4, Grhl2, Grin3b, Grip1, Gsto2, Gtf2a2, Gtf3a,
Gucy1b1, Herc1, Hnrnpd, Hook1, Hpcal4, Hsf2, Hyal1, Ifit1bl2, Il13ra1, Il17b, Il34, Kcne3, Kcng3, Klf6, Kremen2, Las1l, Lcn6, Lipc, Lipg, Lix1, Llgl2, Lrrc10, Lrrc3b, Lrrc40, Lrrc8d,
Lrriq4, Ltf, Lyplal1, Mab21l3, Mageb16, Maob, Matn4, Mbl2, Mcfd2, Mcm3, Med7, Mgam, Mical1, Micos10, Mid1, Miox, Mis12, Mpo, Mrpl14, Mtif2, Myod1, Nck2, Nell2, Nfu1, Nob1,
Nr2c1, Nudt6, Nxph2, Oaf, Or10p1, OR13C8, Or4m1, Osgep, Pamr1, Pard3, Pcca, Pcdh1, Pcdha2, Pcsk1, Pdyn, Peli1, Plod2, Pnliprp2, Pnrc2, Poc1a, Poglut2, Polr3f, Popdc1, Ppp1r27, Pprc1,
Proc, Prox1, Prph2, Prr12, Prr14, Prrc1, Psmb8, Ptgs2, Qpct, Rad51ap1, Ramp1, Ramp2, Rasl11a, Rbm4b, Rcc1, Rfc4, Ripk4, Zfp36, Rnf186, Rnf2, Rpl30, Rpp25, Rtl4, Rtp2, Sar1a,
Sardh, Selenok, Senp1, Serpinb13, Sestd1, Setbp1, Sh3bp2, Sh3yl1, Shisa2, Shmt1, Slc12a7, Slc1a3, Slc25a35, Slc25a38, Slc25a43, Slc2a4, Slc30a1, Slc33a2, Slc4a1ap, Slc66a1, Smpd4, Smtn, Snrnp70, Snx33, Spats2,
Spint1, Ssx2ip, Stab1, Syce2, Syt5, Taar9, Taf12, Tbc1d13, Tbc1d21, Tdg, Tecpr1, Tent5b, Tfap2d, Thsd4, Tmem164, Tmem183a, Tmem185b, Tollip, Tpsg1, Trib3, Trim27, Trp53rkb, Trpm6, Tspan10, Tspan15,
Ttll3, Ttll4, Ufsp1, Ugt2a2, Uhrf1, Unc5d, Ung, Usp42, Utp18, Vps11, Vps33a, Wdhd1, Wdr74, Wipf1, Xpo1, Yipf5, Zbtb2, Zbtb8b, Zcchc9, Zfp207, Zfp263, Zfp354a, Zfp667, ZNF7, Zxdc
